Transcription factor: ZNF616 (zinc finger protein 616)
Species: Homo sapiens
Database: ChEA3 tissue library, liver
Content: genes co-expressed with the factor in samples of this tissue

Co-expressed genes (300):
BSND, MSS51, RP11-346I3.2, RP11-157L3.11, ATP5MGL, RP11-707O23.5, RPLP1P11, ZKSCAN8P2, RP11-68I18.2, NLRP9, FAAP24, H2AZP5, RP11-96F8.1, PHB1P5, GOT2P5, RP11-3B7.7, RP1-152L7.8, RP11-97O12.3, RP11-440D17.2, RP11-618M23.1, AC006539.6, RP1-267D11.1, AIMP1P1, LUZP6, RPF2P1,
RP11-442P12.2, FABP7P1, ZNF585B, SAP18P3, PRLHR, TAS2R4, FTH1P27, RP11-810D13.1, KRT126P, RP5-892G5.2, DNAJC8P1, RPS26P45, RP11-384C12.1, DHRS4L1, RP11-512F24.1, RP11-241K18.2, RPL23AP66, RP11-72M10.4, TRIM48, HNRNPCP8, ARX, RRAGB, MRPL57P3, RP11-386G11.11, CRX,
RP11-927P21.8, RPL21P4, RP11-223J15.2, ZIK1, RP11-1016B18.1, GPR82, RP11-882I15.1, METTL18, SUDS3P1, CA5BP1, RP11-31H5.1, ZNF821, DDX53, OR2S2, CCDC85A, RP11-89K10.2, RP11-802O23.4, RP11-98D18.7, AC063976.2, CTD-2110K23.1, CIBAR2, ZNF3, RP11-325E5.4, POM121L9P, TCHHL1,
RP11-57C19.6, TTF1, RP11-253I19.4, AC006335.11, AC007312.3, RP11-109L13.1, FAM234B, MROH7, RPL21P54, RP13-608F4.5, RP11-1281K21.3, LRRC37A5P, NDUFA3P4, OR5M14P, RP1-290I10.2, GLYCAM1, LIN52, GTF2H2C, RP11-80N2.2, TMA16P2, DHFR2, TCEANC, KBTBD12, ANKRD36B, RP5-1107A17.2,
RSPH3, GPHRA, RP11-430K21.2, ISCA1P1, RP3-405J10.2, RP11-459D20.1, CTC-422A18.1, RP1-149A16.16, CYP4F36P, TMEM144, COL28A1, ZNF682, OR7E158P, ZNF350, RP11-184I16.3, BEX5, ZNF713, RP11-122G18.9, RP13-225O21.5, RP11-126O22.10, ANKRD20A1, CTD-2349B8.1, LYARP1, BBIP1, ZNF823,
DPRX, RP1-27O5.3, ZNF813, C2CD3, RP11-757G14.3, CCDC174, RP11-433P17.1, RP11-490K7.4, C8orf34, AC087350.1, SLC35G5, LIN28AP2, NPIPA5, RP11-311H10.7, EXOSC6, GPRASP3, TMEM210, HNRNPA1P5, RP5-828K20.1, USP32P2, TAF1L, RPS15AP16, RP11-407N8.4, AC006445.7, OLA1P2,
ZNF791, SRR, NUCLEOLINP1, NPIPB6, ZNF382, HDX, ZNF157, PPP1R21, TIMM9P2, UBLCP1, RP11-732A19.1, RP11-102M11.1, HMGB1P31, ZNF606, RSBN1L, EIF2S2P2, ZNF146, B4GALT6, BNIP3P40, RP11-814E24.3, HMGB1P3, TDG, PCDHA8, VPS37C, MGAT4EP,
ZNF654, KCNK6, PRIM1, HPDL, GPATCH1, RP11-142L1.3, CENPCP1, B3GLCT, NRTN, THUMPD1, AC005262.4, RP11-27I1.6, NDUFA3P1, TPRKBP2, ZRSR2P1, MED28P1, SRP72, IFT54, LRTOMT, OR9A1P, ZFP82, HTR3B, CTD-2138O14.1, UBE3D, TEDDM1,
RP11-497H16.8, RP11-429P3.2, CTD-3236F5.1, PCDHA9, AC004019.10, RPL23AP47, RP11-391L3.5, SLIRP-OT1, RP11-462D18.2, MC5R, TBC1D30, CDCA4P4, L3MBTL3, ZNF184, CRYBB2P1, NAA40, HNRNPA1P25, ZNF549, CTD-2568A17.1, AC017035.2, TYW1, RP4-701O16.5, CPLX4, ZNF280C, RP11-814E24.1,
RP11-2J18.1, SMPD2, CTCFL, ZNF737, TMEM87B, SETP11, MINAR1, CCNB3P1, SIKE1, MAP3K12, RP1-190J20.2, HSFX2, AL353662.1, NBPF20, TAF9BP2, CRIPTO3, LDAH, CTB-159G17.3, ZNF701, AC007040.11, CCDC81, THOC2, CTD-2301A4.3, AC011998.2, AMER1,
USP8, ZNF681, SNRPGP14, GCC1, RP11-577H5.1, ZNF430, ZNF91, SETP2, PARD6G, ZNF836, ZNF432, RP11-206F17.2, ZNF827, RBMX2P3, TMPRSS11B, GUSBP3, ASCL4, FCF1P1, MTHFSD, RP11-271C24.3, CYP27C1, ZNF738, VPS33B, MOSPD2, ZNF626,
C2orf80, RP11-157G21.2, ZNF667, ACP7, CAB39L, RP4-728D4.3, MAB21L3, GOLGA2P8, ZNF14, PRPF40A, MAP7D3, XXYLT1, ZZZ3, RAD18, ZNF85, ZNF28, KIAA1143, ZNF43, KCNJ14, CTD-2301A4.1, TEKT3, CHRNA1, ZNF84, PSMC1P9, SETP3
